Organism: Rattus norvegicus
Source: miEAA, Cellular miRNAome Highly expressed mature

microRNAs (13):
rno-miR-205 rno-let-7c-5p rno-miR-192-5p rno-miR-92a-3p rno-miR-148a-3p rno-miR-22-3p rno-let-7f-5p rno-miR-27a-3p rno-miR-30a-5p rno-miR-100-5p rno-miR-191a-5p rno-miR-21-5p rno-miR-31a-5p

microRNA set: Highly expressed in Prostate epithelial cell
